# PMC6800510-supp 071423.119 Supplemental Table S2.xlsx-TALS LCL U12 IR-geneName INSR

Organism: Homo sapiens
Source: Enrichr library Rummagene kinases
Set type: gene sets mined from supplementary tables of open-access papers
Resource: https://rummagene.com/

Genes (417):
ACTL6A, ACTR10, ADAT2, AHCTF1, ALG12, ALG3, ALG6, ALG8, AP1M1, AP2A1, AP2A2, AP4E1, AP4S1, ARL2, ARMC9, ARPC5, ARPC5L, ASCC2, ATG9A, ATP6V1A, ATXN10, BAZ1B, BRAF, BRCC3, BRF1,
BRMS1, BRMS1L, BTAF1, C2CD3, CAMKMT, CAPN1, CAPN2, CAPNS1, CCDC134, CCDC28A, CCDC28B, CCDC43, CCNK, CCNT1, CCNT2, CDC45, CDC50A, CDIN1, CDK5, CEP164, CEP170, CEP41, CGRRF1, CHD1L, CHD3,
CHD4, CIAO2B, CIBAR1, CIP2A, CLCN6, CLCN7, CNEP1R1, CNIH4, CNST, COA3, CRAMP1, CRNKL1, CRTC2, CRTC3, CRYZL1, CTNNBL1, CUL1, CUL2, CUL4A, CUL4B, CYBA, DAP3, DCAF1, DCAF4, DCAF4L1,
DCAF4L2, DCP2, DCTN3, DCTN6, DDB1, DDX18, DDX54, DERL1, DERL2, DIAPH1, DIAPH2, DIAPH3, DNA2, DOCK2, DONSON, DRAM1, DRAM2, DRAP1, DRG2, DYNC1LI1, DYNC1LI2, E2F1, E2F2, E2F3, E2F4,
E2F5, E2F6, EDC4, EED, EIF3I, EIF3K, ELOF1, EML2, EML3, EML4, ERCC5, EXO1, EXOSC1, EXOSC2, EXOSC5, EXOSC9, FCHO1, FIG4, FKBP3, FRA10AC1, GAK, GAR1, GATD3, GBE1, GBP1,
GBP2, GBP3, GBP5, GFUS, GMFB, GOLGA7, GOSR1, GPAA1, GPN1, GPN2, GTF2H3, HARS1, HARS2, HDHD5, HIP1, HMBS, HNRNPL, HNRNPLL, HNRNPM, HPS1, HSBP1, HTT, ICE1, IFT122, IFT74,
IFT88, IK, INPP5B, INSIG1, INSIG2, INTS10, INTS4, INTS7, INTS8, IP6K1, IP6K2, IPO11, IPO4, IPO5, IPO9, KANSL2, KCMF1, KIAA1328, KIFAP3, KRTCAP2, LMBR1, LMBR1L, LSG1, LSM12, LSM5,
LZTR1, MAEA, MAGT1, MAPK1, MAPK11, MAPK12, MAPK13, MAPK14, MAPK8, MAPK9, MARCHF6, MAU2, MBTPS2, MCMBP, MCTS1, MED14, MED23, MEI1, MIOS, MORC3, MSH3, MTBP, MTG1, MYH10, MYH9,
MYO1E, MYSM1, NAA15, NAA16, NAA20, NAA38, NAA60, NAPG, NAT10, NCBP1, NCBP2, NCBP2L, NEDD1, NLK, NOL11, NOL8, NOP2, NR2C2AP, NUP107, NUP155, NUP160, NUP205, NUP210, ODR4, ORC3,
OXCT1, PARP1, PAXIP1, PCID2, PCNX1, PCNX3, PCTP, PCYT2, PDCD11, PDE6D, PEX16, PFDN5, PHB2, PIGB, PIGN, PLCB2, PLCB3, POLA2, POLE2, POLR1E, POLR2E, POLR2K, POLR3C, POLR3H, PPIL4,
PPME1, PPP2R2A, PPP2R2D, PPP5C, PRIM1, PRMT1, PSMA1, PSMC4, PSME3IP1, PTEN, PUS10, RAB6A, RAB6C, RAB6D, RABGGTA, RABL2A, RABL2B, RAF1, RALGAPA1, RALGAPA2, RAPGEF1, RASGRP1, RASGRP3, RCL1, RECQL5,
RELCH, RFC5, RFX5, RFX7, RHBDD2, RHBDD3, RINT1, RMP64, RNF121, RNF123, RNF220, RNPC3, RPF1, RPL4, RPP30, SACM1L, SBNO1, SBNO2, SETD1A, SETD1B, SFI1, SLC12A4, SLC12A6, SLC12A7, SLC12A9,
SLC25A14, SLC25A30, SLC30A5, SLC35B4, SLC35E3, SLC44A2, SLC66A1, SLC9A6, SLC9A7, SLC9A8, SLC9A9, SMAP1, SMAP2, SMC3, SMPD4, SMS, SMYD2, SMYD3, SNRPE, SPAG16, SPC24, SPCS2, SPCS3, SPG11, SPTSSA,
SRI, SRP68, SRP72, SRPK1, SRPK2, SRSF10, SSR2, SSR3, SSU72, STK11, STX6, STX8, STXBP5, SUDS3, TAF1C, TAF2, TAPT1, TBCE, TBCK, TCEA1, TCEA2, TCP1, TCTN3, TEPSIN, TGS1,
THOC2, TM2D1, TMEM161A, TMEM161B, TMEM181, TMEM258, TMEM33, TMEM41B, TMEM80, TMEM87A, TMEM87B, TNPO1, TNPO2, TRAIP, TRAPPC10, TRAPPC2, TRAPPC2L, TRAPPC8, TRIT1, TSPAN31, TSPYL2, TTC23, TXNRD2, UBA3, UBL5,
UBR3, UBXN4, UFD1, UPF1, USO1, USP10, USP14, USP21, VAC14, VASH2, VBP1, VEZT, VPS11, VPS16, VPS25, VPS35, VPS35L, VPS52, WDFY1, WDFY2, WDR1, WDR11, WDR41, WDR91, XPO4,
XPO5, XPO7, XRCC5, ZC3H4, ZC3H8, ZC3HC1, ZCCHC8, ZDHHC13, ZDHHC14, ZDHHC16, ZDHHC17, ZDHHC18, ZDHHC5, ZDHHC8, ZDHHC9, ZFC3H1, ZPR1

Study: PMC6800510
